# Caffey disease

Organism: Danio rerio
Source: Alliance of Genome Resources disease annotations
Evidence codes: IEA electronic annotation

A bone inflammation disease that causes bone changes, soft tissue swelling and irritability in infants. The disease has been associated with COL1A1 gene. It has symptom soft-tissue swelling, has symptom bone lesions, and has symptom irritability.

Associated genes (2):
- col1a1a (collagen, type I, alpha 1a): implicated via orthology, IEA based on COL1A1 (Hsa)
- col1a1b (collagen, type I, alpha 1b): implicated via orthology, IEA based on COL1A1 (Hsa)

Further genes annotated to more specific terms (3):
fam111a.1, fam111a.2, tbce

Identifier: DOID:4257
Synonyms: Caffey De Toni Silvermann Syndrome; congenital cortical hyperostoses; cortical congenital hyperostosis; Familial Caffey's Disease; Familial Caffey Disease; Familial Caffeys Disease
Parent terms: is a hyperostosis; is a osteochondrodysplasia; is a bone inflammation disease; is a Infant, Newborn, Diseases
Child terms with annotated genes: Kenny-Caffey syndrome (3)
